NONMMUG023099
Mus musculus, miEAA, NPInter mature

microRNAs (8):
mmu-miR-344e-3p, mmu-miR-410-3p, mmu-miR-340-5p, mmu-miR-344d-3p, mmu-miR-200c-3p, mmu-miR-139-5p, mmu-miR-429-3p, mmu-miR-582-5p
